Mycobacterium gordonae: curated Gene Ontology annotations
Source: UniProt-GOA
Evidence codes: ISS sequence or structural similarity

cytoplasm (cellular component, GO:0005737)
- gyrA (DNA gyrase subunit A): located in, ISS
